# ALDH1L1

Organism: Homo sapiens
Source: Harmonizome dataset Pathway Commons Protein-Protein Interactions
Set type: interacting protein
Association: protein-protein associations from low-throughput or high-throughput protein-protein interaction data
Measurement: association by data aggregation

aldehyde dehydrogenase 1 family, member L1. The protein encoded by this gene catalyzes the conversion of 10-formyltetrahydrofolate, nicotinamide adenine dinucleotide phosphate (NADP+), and water to tetrahydrofolate, NADPH, and carbon dioxide. The encoded protein belongs to the aldehyde dehydrogenase family. Loss of function or expression of this gene is associated with decreased apoptosis, increased cell motility, and cancer progression. There is an antisense transcript that overlaps on the opposite strand with this gene locus. Alternative splicing results in multiple transcript variants. [provided by RefSeq, Jun 2012] (NCBI Entrez Gene Database, 10840)

Genes (1):
HNF4A

Link: http://www.ncbi.nlm.nih.gov/gene/10840
